Organism: Homo sapiens
Source: Harmonizome dataset InterPro Predicted Protein Domain Annotations
Set type: protein domain
Association: protein-protein domain associations by sequence similarity to domain signatures
Measurement: association by computational motif search

Genes (10):
CASK, LIN7A, LIN7B, LIN7C, MPP2, MPP3, MPP4, MPP7, PALS1, PALS2

Gene list: L27, C-terminal
Link: https://www.ebi.ac.uk/interpro/entry/IPR014775
